Organism: Danio rerio
Source: Gene Ontology annotations
Aspect: biological process
Evidence codes: IBA biological aspect of ancestor; IMP mutant phenotype

Genes annotated directly (1):
- ndst1b (N-deacetylase/N-sulfotransferase (heparan glucosaminyl) 1b): acts upstream of or within, IMP PMID:19858418

Genes annotated directly: involved in, IBA (7):
- sult1st3 (sulfotransferase family 1, cytosolic sulfotransferase 3)
- sult1st7 (sulfotransferase family 1, cytosolic sulfotransferase 7)
- sult1st4 (sulfotransferase family 1, cytosolic sulfotransferase 4)
- sult3st5 (sulfotransferase family 3, cytosolic sulfotransferase 5)
- sult1st2 (sulfotransferase family 1, cytosolic sulfotransferase 2)
- sult3st2 (sulfotransferase family 3, cytosolic sulfotransferase 2)
- sult3st1 (sulfotransferase family 3, cytosolic sulfotransferase 1)

GO term: sulfation
The addition of a sulfate group to a molecule.
Identifier: GO:0051923
Synonyms: sulfonation; sulfur addition; sulphation; sulphur addition
Parent terms: is a sulfur compound metabolic process
